Organism: Homo sapiens
Source: Harmonizome dataset HPO Gene-Disease Associations
Set type: phenotype
Association: gene-phenotype associations by mapping disease genes to disease phenotypes
Measurement: association by data aggregation

Genes (8):
CFTR, BMPR1A, CCBE1, LTBP4, NAA10, SMAD4, RPS6KA3, STK11

Gene set: rectal prolapse
Link: http://compbio.charite.de/hpoweb/showterm?id=HP:0002035
